Phenotype: muscle system
Species: Drosophila melanogaster
Database: FlyBase phenotype annotations (phenotypic class, or the anatomical structure affected)
Description: System of contractile somatic and visceral muscle fibers arranged in groups and layers (Miller, 1950).
Identifier: FBbt:00005069
Synonyms: muscular system
Parent terms: is a organ system
Child terms with annotated genes: larval muscle system (266); adult muscle system (171); muscle cell (404); muscle attachment site (23)
Further genes annotated only to more specific terms: 435

Genes whose perturbation gives this phenotype (1):
- Grip (Glutamate receptor interacting protein): Grip<B-LO1> PMID:16682643; Grip<ex36> PMID:16682643
